Transcription factor: ISL2 (ISL LIM homeobox 2)
Species: Homo sapiens
Database: ChEA3 tissue library, brain
Content: genes co-expressed with the factor in samples of this tissue

Co-expressed genes (300):
NGFR, MNX1, P2RX3, SLC18A3, KIF26A, PRPH, NEFM, SUSD2, TUBB3, FIGNL2, RXRG, SNCG, TMEM132E, SEMA3C, TMEM233, PCBP4, NEFL, TRPV2, OR6B3, FAM74A3, RP11-115D7.3, CHST8, AC015922.5, PSPC1P2, ACLY,
RET, LINGO4, ONECUT2, PLD4, DRGX, HTR3A, ARHGAP36, ISL1, XKR7, SLC5A7, NEFH, AHNAK2, DRD2, FXYD7, CHAT, S100A10, SPSB1, HSPB6, NXPH4, GPR142, SCN9A, UTS2, REEP1, CHRM2, RPRM,
PHOX2B, ACHE, GRAMD4P8, AL034550.1, AC009336.19, EFNA2, ELAVL2, CHODL, LA16C-349E11.1, MICAL1, IMPDH1, L1CAM, MAFA, CRMP1, IFITM10, KCNK3, CACNA1H, NTRK1, SHC2, RP11-302M6.4, RXFP3, LHX3, TMEM132A, SLIT3, GFRA1,
DHX58, IGLON5, GMIP, SLC2A6, MRGPRE, DBN1, TMEFF2, HSPB7, SYT3, ECEL1, MANEAL, VAT1L, PCDHA2, VAT1, RASSF5, SHOX2, ACTRT3, FSCN1, ESYT1, STMN2, CAPN1, GCK, ACSL4, INA, TNS1,
TMSB10, TSSK5P, UBA1, CELSR3, ARHGDIA, CALCB, GPC2, RP11-1070B7.2, UCHL1, MXRA7, ANKRD52, AFAP1, GJD3, FNDC10, SLIT2, TSC22D3, ACTR1A, RAB3D, BORCS6, MSC, TUBB4B, MAPRE2, TSPAN8, TSPAN17, TSPAN33,
POU4F3, NEUROG1, PAPPA, USP5, MEIS3P1, CAMSAP3, DPYSL4, CD151, MMP15, RBP1, S100Z, PLD3, ZMIZ1, JUP, EBF3, ABCD1, AC129492.1, HMX1, COPG1, ELOVL3, CNST, CHRNA1, PRDM6, BAG6, NSG1,
STBD1, CYB5R1, AKAP12, BHLHE23, SV2C, MCAM, GZMOP, ELAVL4, SDR16C5, PLPPR3, CD79B, TLCD3B, KLC1, CPNE7, SMPD3, LGALS1, ZAP70, PPP1R17, CPNE6, UTS2R, PDLIM1, AC007325.4, HSFX2, TAPBPL, TMEM72,
MEGF6, CCDC92, DLC1, SBNO2, NEFHP1, BASP1, PRSS3, NRG1, IGFBPL1, RP11-310E22.6, TUBA3E, VAMP1, RGS3, SAMD10, KRT83, GBA3, AKR1C1, PYGB, RTN2, TUBB8P10, YKT6, NELL1, ATP13A2, SNX18, CDH24,
NPLOC4, PTPRS, MEIS3, PTPRH, LHX4, WDR86, SELPLG, FAM89B, CAPNS1, GAL, ADRA1D, LARP1, SHISA5, RP11-56P9.11, FADS2, RP11-358N4.6, ROBO1, MYT1, NKX2-8, CELF3, LSS, NACAD, NHLH2, TRIM67, RBMS1,
CAVIN3, SLC7A1, HOXC8, CNOT12, ONECUT3, RP11-736N17.11, SPON2, TUBB2A, WARS1, HTR7, LDB1, CRAT, NPTX2, FCRLB, STEAP3, FCHSD1, EIF5A, CALCA, HSPB1, GAA, FAM219A, XKRYP4, XKRYP5, CYB5R3, DHCR7,
PRKACA, DOK4, PLBD2, ISLR2, VCP, FASN, CNTN2, TMEFF1, TPPP3, SYT2, RP5-1121H13.1, PLXNA1, OR6C68, ABCG8, GRAMD1A, CRTAC1, ABCA7, INSIG1, PKM, GPR68, RP11-20I23.1, UPK3BP1, ZNF454, NOC2L, BRD7P6,
BSCL2, BBLN, CHD4, CARM1, GPR45, C14orf132, NCKAP5L, MAP7D2, AC016753.1, EBF1, DHCR24, FLNC, MAPK8, A4GALT, CPEB1, PNPLA6, CABP7, ADPRH, SEZ6L2, APBB3, CMIP, TRIM28, NGF, JAG2, CHRNA3
